Organism: Drosophila melanogaster
Source: Alliance of Genome Resources curated wild-type expression

Genes expressed here (1):
- dsx (doublesex): (adult stage, in situ reporter) PMID:20454565

Structure: adult doublesex prBm TN2 (male) neuron
Doublesex-expressing neuron of the adult male that has its cell body in the anterior part of the prothoracic neuromere, on the ventral side, with its cell body in a more medial position.
Identifier: FBbt:00047373
Synonyms: doublesex-expressing medial prothoracic TN2 neuron B; dsx-prBm
Parent terms: is a adult doublesex prB TN2 (male) neuron
